Organism: Rattus norvegicus
Source: Rat Genome Database disease ontology annotations
Evidence codes: ISO sequence orthology

Genes annotated directly (1):
- Recql (RecQ like helicase): ISO from OMIM; ISO from ClinVar PMID:17576681

Disease: RECON PROGEROID SYNDROME
This disease is a chromosomal instability disorder characterized by postnatal growth retardation, progeroid facial appearance, hypoplastic nose, prominent premaxilla, skin photosensitivity and xeroderma, muscle wasting with reduced subcutaneous fat, and slender elongated thumbs.
Identifier: DOID:9001941
Synonyms: RECON; RECQL-RELATED CONDITION
Parent terms: is a progeroid syndrome
